# oxidized purine DNA binding

Organism: Escherichia coli K-12
Source: Gene Ontology annotations
Aspect: molecular function
Evidence codes: IBA biological aspect of ancestor

Binding to a DNA region containing an oxidized purine residue.

Genes annotated directly (1):
- mutY (adenine DNA glycosylase): enables, IBA

Identifier: GO:0032357
Synonyms: oxidised purine DNA binding; oxidized purine base DNA binding; oxidized purine nucleobase DNA binding
Parent terms: is a oxidized DNA binding
